# NAD+-protein-C-terminal glycine ADP-ribosyltransferase activity

Organism: Mus musculus
Source: Gene Ontology annotations
Aspect: molecular function
Evidence codes: IEA electronic annotation; ISO sequence orthology; ISS sequence or structural similarity

Catalysis of the reaction: [protein]-C-terminal glycine + NAD+ = [protein]-C-terminal O-(ADP-D-ribosyl)-glycine + nicotinamide.

Genes annotated directly (1):
- Parp9 (poly (ADP-ribose) polymerase family, member 9): enables, ISS; IEA; ISO

Identifier: GO:0140802
Parent terms: is a NAD+-protein mono-ADP-ribosyltransferase activity
